# squalene monooxygenase activity

Organism: Xenopus laevis
Source: Gene Ontology annotations
Aspect: molecular function
Evidence codes: IEA electronic annotation

Catalysis of the reaction: H+ + NADPH + O2 + squalene = (S)-2,3-epoxysqualene + H2O + NADP+.

Genes annotated directly (2):
- sqle.L (squalene epoxidase L homeolog): enables, IEA
- sqle.S (squalene epoxidase S homeolog): enables, IEA

Identifier: GO:0004506
Synonyms: squalene,NADPH:oxygen oxidoreductase (2,3-epoxidizing) activity
Parent terms: is a oxidoreductase activity, acting on paired donors, with incorporation or reduction of molecular oxygen, reduced flavin or flavoprotein as one donor, and incorporation of one atom of oxygen
